12970448-Table1a
Homo sapiens, Harmonizome dataset GeneSigDB Published Gene Signatures

Study: PMID:12970448
Link: http://genesigdb.org/genesigdb/signaturedetail.jsp?signatureId=12970448-Table1a
Set type: PubMedID
Association: gene-PubMedID associations by PubMedID of publication reporting gene signature
Measurement: association by data aggregation

Genes (39):
CCNE1 EGFR GRB2 TNPO3 FGF2 PDGFRA CDK1 CCNA2 ID2 IGF2R TGFBR1 CCNB1 SLC1A1 ABCB1 DNAJB4 EP300 GDF10 TNPO1 GPC4 EREG VPS4B SLC5A3 CDC5L ATP6V1A HSPA13
CDC6 VEGFA BMP6 PTGS2 KDR PTN MET ABCC4 FGFR3 SLC16A7 KITLG FGF7 PCNA IGFBP5
